GATA2-AS1
Homo sapiens, Enrichr library lncHUB lncRNA Co-Expression

Set type: genes whose expression correlates most with the named gene across public RNA-seq samples
Resource: https://amp.pharm.mssm.edu/lnchub/

Genes (100):
- NKX3-1 (NK3 homeobox 1)
- FAM174B (family with sequence similarity 174 member B)
- HEBP2 (heme binding protein 2)
- USP43 (ubiquitin specific peptidase 43)
- LRRC26 (leucine rich repeat containing 26)
- RABEP2 (rabaptin, RAB GTPase binding effector protein 2)
- SGSM3 (small G protein signaling modulator 3)
- TMEM210 (transmembrane protein 210)
- FAAH (fatty acid amide hydrolase)
- SH3GLB2 (SH3 domain containing GRB2 like, endophilin B2)
- KLK3 (kallikrein related peptidase 3)
- HID1 (HID1 domain containing)
- TRIM68 (tripartite motif containing 68)
- GATA2 (GATA binding protein 2)
- SLC37A1 (solute carrier family 37 member 1)
- ARHGAP6 (Rho GTPase activating protein 6)
- CPNE4 (copine 4)
- ZNF761 (zinc finger protein 761)
- MIOS (meiosis regulator for oocyte development)
- TRPV6 (transient receptor potential cation channel subfamily V member 6)
- ATP2C1 (ATPase secretory pathway Ca2+ transporting 1)
- FOXA1 (forkhead box A1)
- SLC30A4 (solute carrier family 30 member 4)
- SLC44A4 (solute carrier family 44 member 4)
- STYK1 (STY kinase 1)
- ZNF813 (zinc finger protein 813)
- ERGIC1 (endoplasmic reticulum-golgi intermediate compartment 1)
- SYTL1 (synaptotagmin like 1)
- ABCC4 (ATP binding cassette subfamily C member 4 (PEL blood group))
- CHRM1 (cholinergic receptor muscarinic 1)
- RDH11 (retinol dehydrogenase 11)
- DHRS7 (dehydrogenase/reductase 7)
- GLB1L2 (galactosidase beta 1 like 2)
- TMCO4 (transmembrane and coiled-coil domains 4)
- SLC45A3 (solute carrier family 45 member 3)
- STEAP1 (STEAP family member 1)
- RWDD2A (RWD domain containing 2A)
- SH3RF1 (SH3 domain containing ring finger 1)
- SPDEF (SAM pointed domain containing ETS transcription factor)
- TXNDC16 (thioredoxin domain containing 16)
- CHRNA2 (cholinergic receptor nicotinic alpha 2 subunit)
- ACACA (acetyl-CoA carboxylase alpha)
- PMEPA1 (prostate transmembrane protein, androgen induced 1)
- NANS (N-acetylneuraminate synthase)
- ARFGAP3 (ARF GTPase activating protein 3)
- STEAP2 (STEAP2 metalloreductase)
- PRAC2 (PRAC2 small nuclear protein)
- RALGAPA2 (Ral GTPase activating protein catalytic subunit alpha 2)
- PPP3CA (protein phosphatase 3 catalytic subunit alpha)
- CREB3L4 (cAMP responsive element binding protein 3 like 4)
- TSPAN1 (tetraspanin 1)
- HOMER2 (homer scaffold protein 2)
- CAMKK2 (calcium/calmodulin dependent protein kinase kinase 2)
- ARFIP2 (ARF interacting protein 2)
- FOLH1 (folate hydrolase 1)
- ARFGEF3 (ARFGEF family member 3)
- CANT1 (calcium activated nucleotidase 1)
- ACP3 (acid phosphatase 3)
- RAB3D (RAB3D, member RAS oncogene family)
- CAB39L (calcium binding protein 39 like)
- COPG1 (coat protein complex I subunit gamma 1)
- ICA1 (islet cell autoantigen 1)
- PRAC1 (PRAC1 small nuclear protein)
- SIM2 (SIM bHLH transcription factor 2)
- PLPP6 (phospholipid phosphatase 6)
- ZNF613 (zinc finger protein 613)
- RAB3B (RAB3B, member RAS oncogene family)
- PABPC1L2A (poly(A) binding protein cytoplasmic 1 like 2A)
- SYNE4 (spectrin repeat containing nuclear envelope family member 4)
- PDLIM5 (PDZ and LIM domain 5)
- NUDT9 (nudix hydrolase 9)
- NPDC1 (neural proliferation, differentiation and control 1)
- OR51E2 (olfactory receptor family 51 subfamily E member 2)
- FBXL8 (F-box and leucine rich repeat protein 8)
- KLK4 (kallikrein related peptidase 4)
- PDE9A (phosphodiesterase 9A)
- GK5 (glycerol kinase 5)
- ZNF816-ZNF321P (ZNF816-ZNF321P readthrough)
- ADRB1 (adrenoceptor beta 1)
- ZNF350 (zinc finger protein 350)
- NSUN7 (NOP2/Sun RNA methyltransferase family member 7)
- NEDD4L (NEDD4 like E3 ubiquitin protein ligase)
- HOXB13 (homeobox B13)
- GMPPB (GDP-mannose pyrophosphorylase B)
- TMPRSS2 (transmembrane serine protease 2)
- STX19 (syntaxin 19)
- GRHL2 (grainyhead like transcription factor 2)
- NAAA (N-acylethanolamine acid amidase)
- ZNF615 (zinc finger protein 615)
- TRPM4 (transient receptor potential cation channel subfamily M member 4)
- PABPC1L2B (poly(A) binding protein cytoplasmic 1 like 2B)
- NWD1 (NACHT and WD repeat domain containing 1)
- GOLM1 (golgi membrane protein 1)
- PPM1H (protein phosphatase, Mg2+/Mn2+ dependent 1H)
- SEC61A1 (SEC61 translocon subunit alpha 1)
- PICK1 (protein interacting with PRKCA 1)
- C19orf48P (chromosome 19 open reading frame 48, pseudogene)
- ANO7 (anoctamin 7)
- TRPM8 (transient receptor potential cation channel subfamily M member 8)
- PLPP1 (phospholipid phosphatase 1)
